SHOC1 (Homo sapiens): relations recorded in curated interaction databases

SHOC1 interacts with TEX11 (BioGRID) [PMID 29742103].